LINC00511
Homo sapiens, miEAA, NPInter mature

microRNAs (9):
- hsa-miR-1231
- hsa-miR-185-3p
- hsa-miR-192-3p
- hsa-miR-215-5p
- hsa-miR-29b-1-5p
- hsa-miR-326
- hsa-miR-330-3p
- hsa-miR-6504-3p
- hsa-miR-9-5p
